PMC7772531-mmc1.xlsx-DOWN ACBRI371 CPT-Retrograde Endocannabinoid Signaling
Homo sapiens, Enrichr library Rummagene signatures

Study: PMC7772531
Set type: gene sets mined from supplementary tables of open-access papers
Resource: https://rummagene.com/

Labelled down (27):
MAPK13, KCNJ3, GABRB3, GABRB1, PLCB1, ADCY1, GABRA1, GABRG2, GRIA1, GRIA3, GRM5, GRIA4, PRKCB, GABRG1, CACNA1D, PTGS2, SLC17A7, PLCB4, CACNA1B, KCNJ6, GABRE, GRIA2, GABRA4, GABRA2, GABRB2,
GABRD, MAPK10
